# GO0031490 chromatin dna binding

Organism: Homo sapiens
Source: miEAA, miRWalk GO mature

microRNAs (71):
- hsa-let-7b-5p
- hsa-miR-1-3p
- hsa-miR-100-5p
- hsa-miR-122-5p
- hsa-miR-1236-3p
- hsa-miR-124-3p
- hsa-miR-125a-5p
- hsa-miR-127-3p
- hsa-miR-130b-5p
- hsa-miR-138-5p
- hsa-miR-140-5p
- hsa-miR-148b-3p
- hsa-miR-149-5p
- hsa-miR-150-5p
- hsa-miR-155-5p
- hsa-miR-15b-5p
- hsa-miR-17-5p
- hsa-miR-181b-5p
- hsa-miR-181d-5p
- hsa-miR-182-5p
- hsa-miR-185-5p
- hsa-miR-186-5p
- hsa-miR-18a-3p
- hsa-miR-18a-5p
- hsa-miR-193b-3p
- hsa-miR-194-5p
- hsa-miR-195-5p
- hsa-miR-199a-3p
- hsa-miR-199a-5p
- hsa-miR-19a-3p
- hsa-miR-200a-3p
- hsa-miR-200b-3p
- hsa-miR-200c-3p
- hsa-miR-204-5p
- hsa-miR-21-5p
- hsa-miR-212-3p
- hsa-miR-218-5p
- hsa-miR-23a-3p
- hsa-miR-23b-3p
- hsa-miR-25-3p
- hsa-miR-26b-5p
- hsa-miR-27a-3p
- hsa-miR-30a-3p
- hsa-miR-30b-5p
- hsa-miR-30c-5p
- hsa-miR-320a-3p
- hsa-miR-324-3p
- hsa-miR-324-5p
- hsa-miR-330-3p
- hsa-miR-331-3p
- hsa-miR-335-5p
- hsa-miR-339-5p
- hsa-miR-374a-5p
- hsa-miR-375-3p
- hsa-miR-378a-3p
- hsa-miR-378a-5p
- hsa-miR-421
- hsa-miR-423-3p
- hsa-miR-425-3p
- hsa-miR-429
- hsa-miR-484
- hsa-miR-615-3p
- hsa-miR-802
- hsa-miR-877-5p
- hsa-miR-9-5p
- hsa-miR-92a-3p
- hsa-miR-93-5p
- hsa-miR-935
- hsa-miR-940
- hsa-miR-98-5p
- hsa-miR-99a-5p
